# CEREBELLAR DISEASE

Organism: Homo sapiens
Source: Enrichr library Jensen DISEASES Curated 2025
Set type: genes associated with a disease
Resource: http://diseases.jensenlab.org/

Genes (54):
- MME (membrane metalloendopeptidase)
- TGM6 (transglutaminase 6)
- TMEM240 (transmembrane protein 240)
- ELOVL5 (ELOVL fatty acid elongase 5)
- CCDC88C (coiled-coil and HOOK domain protein 88C)
- PUM1 (pumilio RNA binding family member 1)
- STUB1 (STIP1 homology and U-box containing protein 1)
- TBP (TATA-box binding protein)
- ZIC4 (Zic family zinc finger 4)
- SYNE1 (spectrin repeat containing nuclear envelope protein 1)
- ATM (ATM serine/threonine kinase)
- APTX (aprataxin)
- SNX14 (sorting nexin 14)
- NOP56 (NOP56 ribonucleoprotein)
- ATXN2 (ataxin 2)
- THAP11 (THAP domain containing 11)
- KCND3 (potassium voltage-gated channel subfamily D member 3)
- KCNC3 (potassium voltage-gated channel subfamily C member 3)
- PRKCG (protein kinase C gamma)
- TTBK2 (tau tubulin kinase 2)
- ATXN3 (ataxin 3)
- GRM1 (glutamate metabotropic receptor 1)
- TRPC3 (transient receptor potential cation channel subfamily C member 3)
- PLD3 (phospholipase D family member 3)
- VPS41 (VPS41 subunit of HOPS complex)
- ZFHX3 (zinc finger homeobox 3)
- TDP2 (tyrosyl-DNA phosphodiesterase 2)
- ATN1 (atrophin 1)
- ATXN7 (ataxin 7)
- FOXC1 (forkhead box C1)
- FAT2 (FAT atypical cadherin 2)
- FGF14 (fibroblast growth factor 14)
- PNPT1 (polyribonucleotide nucleotidyltransferase 1)
- ITPR1 (inositol 1,4,5-trisphosphate receptor type 1)
- ATXN10 (ataxin 10)
- SCYL1 (SCY1 like pseudokinase 1)
- ZIC1 (Zic family zinc finger 1)
- ATXN1 (ataxin 1)
- EEF2 (eukaryotic translation elongation factor 2)
- CACNA1G (calcium voltage-gated channel subunit alpha1 G)
- FXN (frataxin)
- CACNA1A (calcium voltage-gated channel subunit alpha1 A)
- PIK3R5 (phosphoinositide-3-kinase regulatory subunit 5)
- AFG3L2 (AFG3 like matrix AAA peptidase subunit 2)
- ELOVL4 (ELOVL fatty acid elongase 4)
- SETX (senataxin)
- XRCC1 (X-ray repair cross complementing 1)
- BEAN1 (brain expressed associated with NEDD4 1)
- TPP1 (tripeptidyl peptidase 1)
- DAGLA (diacylglycerol lipase alpha)
- PPP2R2B (protein phosphatase 2 regulatory subunit Bbeta)
- PNKP (polynucleotide kinase 3'-phosphatase)
- SACS (sacsin molecular chaperone)
- DAB1 (DAB adaptor protein 1)
